Organism: Sus scrofa
Source: Gene Ontology annotations
Aspect: molecular function
Evidence codes: IEA electronic annotation

Genes annotated directly (1):
- SIRT2 (sirtuin 2): enables, IEA

GO term: histone H4K16 deacetylase activity, NAD-dependent
Catalysis of the reaction: histone H4 N6-acetyl-L-lysine (position 16) + NAD+ + H2O = histone H4 L-lysine (position 16) + 2''-O-acetyl-ADP-D-ribose + nicotinamide. This reaction transfers an acetyl group attached to a lysine residue in H4K16 to NAD, producing nicotinamide.
Identifier: GO:0046970
Synonyms: NAD-dependent histone deacetylase activity (H4-K16 specific); NAD-dependent histone H4-K16 deacetylase activity; NAD-dependent histone H4K16 deacetylase activity
Parent terms: is a histone deacetylase activity, NAD-dependent; is a histone H4K deacetylase activity
